# nuclear origin of replication recognition complex

Organism: Xenopus tropicalis
Source: Gene Ontology annotations
Aspect: cellular component
Evidence codes: IBA biological aspect of ancestor; IEA electronic annotation; ISS sequence or structural similarity

A multisubunit complex that is located at the replication origins of a chromosome in the nucleus.

Genes annotated directly (7):
- orc2 (origin recognition complex subunit 2): part of, IEA; IBA
- lrwd1 (leucine-rich repeats and WD repeat domain containing 1): part of, ISS; IBA
- orc3 (origin recognition complex subunit 3): part of, IEA; IBA
- orc5 (origin recognition complex subunit 5): part of, IBA
- orc1 (origin recognition complex subunit 1): part of, IBA
- orc6 (origin recognition complex subunit 6): part of, IEA; IBA
- orc4 (origin recognition complex subunit 4): part of, IBA

Identifier: GO:0005664
Synonyms: eukaryotic ORC; nuclear ORC
Parent terms: is a origin recognition complex; is a nuclear protein-containing complex; part of nuclear chromosome
